Relations of Homo sapiens CCDC181 in curated interaction databases, through Pathway Commons

CCDC181 interacts with ABCF1 (IntAct/BioGRID) [PMID 30021884]; FMOD (BioGRID) [PMID 33961781]; LMNB1 (IntAct/BioGRID) [PMID 30021884]; PPP1CA (BIND/IntAct/BioGRID/HPRD) [PMID 15231748]; PPP1R7 (BioGRID) [PMID 33961781]; PRKN (BioGRID) [PMID 35256949].